# hsa-miR-342-3p

Organism: Homo sapiens
Source: ENCORI (starBase), predicted sites supported by Argonaute CLIP-seq

Targets (1615):
MAP4 TBC1D2B ADCY1 PGM2L1 COPS7A TTC14 NPEPPS ATG2A RAB3C BIRC5 PTPN4 FEM1A TM9SF3 SNRPN GFM1 ZMPSTE24 OTUD4 SLC67A2 USP13 BCL2 HMG20A KDM2B RBM38 HIPK1 DENR
HOXB4 SMAD5 GPRIN1 CCDC68 XIAP BCL10 ENTPD6 HACE1 PSME3 C5orf24 CRMP1 TSR2 FHOD1 AGPAT5 CPSF7 GIGYF1 NEXMIF EEF2K NUCKS1 ATP6V0A1 ZNF106 AC048338.2 NCOA2 FEM1C PEAK1
ZDHHC22 CLSTN3 SULT4A1 CD200R1 PSD3 KDELR2 AMMECR1 POLR2D AKAP11 DUSP22 TXNDC15 SRP68 AGPAT4 AIRIM TIFA NEK3 POLR2J APLP2 AMD1 EPN1 UGCG IGF2BP1 FBLN7 MLEC SGPL1
C6orf89 RPS6KB2 IPO5 CMTM4 SURF4 CPSF2 ABHD2 ARHGAP35 BMPR2 RAC1 STMN4 SEPTIN9 PAPOLG HNRNPA2B1 URGCP CUX1 IPO9 ZNF211 LONRF2 TNPO1 SYS1 SOAT1 LGMN PRDX6 MT3
PHF13 ADARB1 PANK2 SPAG9 UBXN7 TANC2 CLCN6 ZNF331 RIC1 NECAB1 PCYT1A ATP2B2 PIK3AP1 GALNT2 SENP5 MTMR6 TMED4 EGR1 ERG28 BTN3A1 TULP3 FAM168B TMEM250 CD99L2 FBXO34
RMDN3 NEU3 AAK1 SHC1 BDKRB2 ATG10 FKBP10 PRRC1 PRKAA2 SCD5 SLC7A6 RPRD1A DEPDC1 EP300 IQSEC1 CHMP3 IGSF3 UNC119B FBXW7 TRIB1 SRSF4 SLC1A2 N4BP1 MED8 PLPPR4
ZNF621 RAD50 TTLL12 RNF10 NPAT ZZZ3 PRNP COPS8 EPB41 SLC36A1 TMED7 FBXO3 NTN1 BEND3 SLC39A9 RNF144A AFF1 RASAL2 SNRK TMEM170A VKORC1L1 CIAO1 GJC1 SLC38A10 SETD2
PCNX4 UBFD1 AUTS2 TMEM120B RRP8 ATAD3A PITPNB LARP4B STEAP2 RUNX1T1 ELK1 NAP1L5 TMED9 ABCC5 TEK DUS4L-BCAP29 CIC MTFR1 MAP1LC3B E2F3 MEAK7 APC ELP5 ATXN7 KCTD21
PPP1R14C KIAA0930 PRPF40A STING1 CCDC137 WDR45B ABLIM1 ALG1 SEH1L BCAP29 RRM2 SPECC1L-ADORA2A GPX7 DDX17 DAP SLC22A23 FUT8 SP1 SAR1A CELF1 NAA15 AK4 GK5 FBN1 SLCO1A2
CCDC28A MGAT4A COL5A1 QARS1 SIRT1 USP7 POLR3D C5orf15 ZNF780B FOXP4 POGK SERF2 MTCH2 DDX3X LBR TSN BAZ2A CCNY CGGBP1 PIP5K1C H3-3B EIF4B ZFX LUC7L3 NEDD4
CD93 NUDT16 PITPNA RBM12 FZD6 ARHGEF11 IPO8 NREP XRN1 PPP2CA ZNF276 SPOCK2 ARHGEF12 LAMC1 RO60 PKIA ERRFI1 FADD LYPD3 MTERF4 STAT3 PTAR1 BTG2 EIF4A2 NTRK2
TMEFF1 UBA6 TSLIG3A ETS1 ATP6AP1 SLC35F2 SRSF6 GOLGA3 ARID4B STT3B HIPK2 FAM222A TSPYL4 DCTD FGF12 ERO1A TTC38 SSH2 ERGIC1 SLC23A2 TBP RFX3 PNMA2 PDS5A PGRMC2
MRTFA PEX19 PRRC2C VAPA CRTAP ZEB2 XPO7 RBBP6 BCL2L1 NRP2 HDDC2 LIN7C CLN8 ARFGAP2 PREP TTC19 PHF19 PFN2 HNRNPUL2 ATP2B1 GINS3 ZBTB38 TMEM123 ADRB1 DDN
METTL21A LPCAT1 ZBTB41 DNM3 RRAGD ANKRD40 LATS2 ARL8A HYPK SEPTIN3 PTGER4 AC120114.4 UBE2G2 ENO1 AP2B1 CXCL5 USP31 NOLC1 KPNB1 VPS37C TWSG1 LAMP1 PHACTR2 CSGALNACT2 EIF5
ZNF189 AP002990.1 MRTFB ZNF721 RTN4 GINS2 GGNBP2 UBAP1 KLF2 AL358113.1 TMED7-TICAM2 RNMT TMEM132A UBE4B CRYZ PLPP2 NR2F1 PGR ZDHHC18 ZNF117 EIF1 PITPNM2 BLCAP PBRM1 CD59
EXOC2 UBE2Q2 SLC4A10 CDH5 ALDH5A1 TM2D3 KMT2A TMEM170B PPP3CB MS4A7 ORC4 VAPB DIXDC1 DCAF12 SNAP25 NUDT21 GPCPD1 KIF1B STX3 GXYLT1 REV3L MAGED1 IGFBP5 SLC35F5 CDK5R1
PIP4K2B CEP350 PTGFRN B4GALT5 PRMT2IP ZSCAN18 CELF2 RBM12B CYP26B1 VASH1 MLPH PPP1R2 MRPS7 GCLM UNC93B1 LTBP2 HARS2 HK1 NUP62 FAT1 MAP9 PPP2R1A TXNDC16 CDC27 TPP1
CPEB2 PPARA PAGR1 RTN3 MKLN1 ZNF609 UBXN2B ZNF592 HNRNPU AC046185.1 LGI1 FBXO9 FAM216A SLC39A14 HAS3 DGCR2 GLO1 PCSK6 ZBTB39 CSF3 TAF8 DNAJC24 ZNF462 OTULIN TAFA2
ZMAT2 ASPNAT CACUL1 PARVA EFNB2 ZNF197 SLC31A1 NRP1 TMEM106C PILRB ZNF329 CASC3 P4HA2 ZNF573 GPSM2 TGM2 NUMB MARCKSL1 ARF3 PLEKHA1 ADAR OSBPL3 DNAJC5 CPSF6 FNDC3A
DNAJB6 UBL4A FNDC3B HGH1 ZNF699 TCF7L1 ZNF92 CNN2 ZBTB47 GPR63 PTPA SGSM3 TRIM56 CDYL TMEM245 ATXN2L HYCC2 RMND5B ASH1L ZNF597 NR4A2 GPD1L TMF1 TGFA ATMIN
ST8SIA3 SLC9D1 ALDH1A2 ACAD9 LIMK1 RIMS4 SPR GOPC SLU7 CLDN1 SYNGR2 ZBTB18 CKAP5 C11orf87 ZNF280B GRB2 PTCD3 C2CD2L WWC2 PPIL2 GPR107 KIAA0232 SLC16A2 CAMSAP1 PIP4K2A
STK40 INHBA LIN9 PARM1 ADAMTS1 EFNA5 DDX49 MTAP CHRM3 MTMR3 ELOF1 TP53INP2 USP36 AQP4 TFRC ENAH C12orf43 S100A16 DAG1 GOLT1B AAMP CCDC85C GABRA4 LZTS3 IRF2BPL
ELP2 ITGAV RBM33 PAX5 CSGALNACT1 PID1 MAN2A1 MID1IP1 HMGB3 SRSF3 ADAM9 PTCH1 RABGAP1 OPALIN TP53INP1 MIER3 ANGEL2 KMT5A MKI67 CHFR KDM2A ZNF595 SMPD4 ZNF518B THBS1
ACTN2 SEC24C PLXNA1 ANKRD52 PRKCB DHX38 TBC1D24 POU2F1 DAZAP1 AMFR IFNAR1 NEBL GABRG2 ZNF343 NUP50 KLHL28 RIMS3 GNG3 EOGT PKP4 RABL6 RAB21 MTUS1 NECAP1 NAPB
SPI1 CCDC25 SLC6A8 RMND5A ASB1 LMNB1 SH3PXD2A CADM1 IST1 RPN1 FAM241A PRC1 CEBPG SESN2 FOXK1 LPIN2 IGF1R RAD23B HSPA4 DPH1 CHD2 ZBTB4 SPATA20 EZH1 ZNF267
NFE2L1 AC068580.4 SLITRK4 RUSF1 JCAD RNF103-CHMP3 TMEM167B SORBS2 NUFIP2 ZNF230 KAT2A TBC1D4 ALG2 RNF103 ACER3 MINK1 AFF4 ARID3A MAPK1 GOT2 CD164 RAB10 OAZ1 CYP51A1 SUSD5
TMEM182 MGLL HDAC2 SLC9A1 BIRC6 ASIC1 FAM107A NTM THAP1 CNOT6L CTSB SPRYD3 MAP2K1 LGALSL SYNPO2L PABIR2 ACVR1B TUBGCP3 ATXN1L HGS STMN2 PCID2 RNF146 SAMD4A PRDM2
SEL1L BLOC1S6 KCTD12 CNTNAP5 GATA2 NPLOC4 BX470111.1 SPINT2 TLK1 HNRNPA3 TBC1D5 TICAM2 MKRN1 BCL2L13 YIPF6 RASL10B UCHL1 CILK1 PIK3IP1 PPP2R2D RNF111 ATF3 RBM8A ITCH SYN2
CDH13 CNR1 SH3GLB1 ABL2 ELF4 ZNF385A RUFY2 IL11 KLF7 MAP3K20 CBX3 PLCXD3 ATPAF1 MAL2 SEPTIN8 RREB1 CARF OSBPL8 FBXW8 RPS6KB1 CCNL2 COL2A1 TLE3 CD2AP CBX5
GPBP1L1 SYDE1 ZNF225 ARRDC4 GNG4 PLAGL2 HIVEP2 NOB1 TRAPPC2 STRADA ANGEL1 SLC20A1 MBD2 EIF1AX HIF1AN SORL1 SHROOM2 PTPRC PAK4 TTL EPS15 DLST TMEM248 SLC38A7 ENPP4
ITGA2 SYT5 ESYT1 KCTD16 PEA15 DEF8 VHL ARFGAP1 SUMF2 TAB2 KCTD7 SLC38A1 GLB1 IBA57 MMACHC BTN2A1 ILRUN POLE3 PPM1B HS2ST1 CDCP1 ZNF24 CDKN2B MSANTD3-TMEFF1 CALR
DHCR24 GPR37 MTMR4 CPEB3 DZIP1L IRX3 CENPM LRRC8B TDP2 ADCY6 RASGEF1A THAP6 BTG1 CDK6 ZNF805 MARK3 XKR8 SHANK2 C9orf78 SLC38A4 CMPK1 RAB22A C1orf115 SYNJ1 PAFAH2
AMMECR1L MESP1 MAP1B KRABD3 FST DERL1 MFN1 MTX3 PDE4D OSBPL2 ERLIN1 PRMT6 SLIT1 SLC6A4 ARID5B SFT2D3 EFHD1 ADNP TIA1 DMXL2 SEC61G AC068831.6 ZDHHC9 ATG16L1 TFPI2
ST7 IGF2R IQSEC2 GARRE1 SUN1 FZD3 DYRK2 SLC41A2 AKIRIN1 RNF24 GNAQ CNOT6 EEF1G SGTA TUSC2 TSHZ3 HGSNAT ERLIN2 HOXA1 RICTOR NUP43 FBXL20 SMIM3 PLA2R1 E2F1
MBP BLOC1S5-TXNDC5 TP53 DNAJB14 NDUFC1 PNKD DEPP1 OCIAD1 KDM6B ELAVL2 ENTPD7 ZNF322 GJA1 PIK3R1 RBM23 ID4 GDA ERH HCLS1 RBM19 SOX11 G3BP2 CRIM1 MME AP3S2
NDUFA11 HELLS BTBD7 PPIL4 NR1D2 FAM171B KIDINS220 HOXB3 UBE2D2 GLOD4 CCNF ZBTB2 SMG9 ARHGEF5 EGR3 LAPTM5 ITM2C ZNF436 PNN ZC3H14 ACTR3B ZNF546 B4GALT3 EDEM3 USP9X
NAT9 C11orf58 EIF1AD ZNF740 ASPH ITGA4 COL1A2 ARVCF BYSL NCBP2AS2 LPGAT1 VBP1 IQCE PYGB CAMKK2 SSRP1 NCOA7 CBR4 UNG THSD1 LIN28B TERF2IP RXRA ZCCHC24 TLNRD1
PPM1K SRF ZHX3 MAZ RACGAP1 SCARB2 SPCS1 DES CCP110 MED13L NEMP1 BRWD1 TMPPE N4BP3 S100PBP SLC7A2 CD83 KMT2C TSPAN3 PCDH7 SUZ12 PAK2 MLC1 ATXN3 UBN1
CIPC AP001931.2 CEP170B KLF6 SLC30A7 ARK2N SPAG7 TJP1 TRMT2A VANGL1 ILF3 AL022238.3 GNG12 KCNAB1 CAMK2D SRM PPP6R1 PPFIBP1 TRAM2 CCDC90B FIGNL2 FIGN BAG2 SHISAL1 GNS
GID4 METTL16 TIPARP AP2A1 RCOR1 ATM DDX21 YOD1 ANXA2 CTNND1 SLC25A36 CTTN ZCCHC14 TNRC6C ERP29 RAB18 SETD4 N4BP2L1 NPAS2 SLC7A11 FBXO25 PAQR6 NRARP SEMA4B MMS22L
TFDP2 NBR1 MRPL28 RCBTB1 MAPK6 GID8 CD274 SMARCAD1 HEY1 WDR7 TBC1D9B TMBIM6 CAV1 KAT6A GTF3C1 DCP1A PTK2B PDXK ZNF268 DUSP6 CALCOCO1 MAN2A2 MTURN GPRC5A MFAP3
TMEM35A SCAMP4 SMG7 FOSB RPL13A GTF2A1 SPRED2 SLK PSAP PRR14L BCL2L2 MAP3K3 TIMM50 GPAM MLXIP TTC3 CCND1 SCRG1 FZD5 FAM217B SEMA5A THY1 TEX261 CCDC174 CHCHD2
SAMD12 OTUB1 GGA1 RSL1D1 RASD1 XPO1 ATAD1 AK3 PPM1A PTOV1 SLC30A9 ATP5MJ MRPL42 FLVCR1 DDX50 CCNT2 MBOAT2 PEX5 DIRAS2 PPP3R1 RNF144B RAE1 SPECC1L PRKACB TNS3
JMJD1C SUOX HIP1 ZEB1 C2CD2 TPI1 HOXB8 RFWD3 ITPRIPL2 BRD3 DST RNF38 PWWP2B KANSL3 SELENOI WASHC4 ATP1B3 UBE2J1 RTF2 ZBTB40 SNU13 BIRC2 BAG5 FOXN2 UTP25
CMIP SGMS2 CTSD ZKSCAN1 HAUS3 C19orf25 NIBAN2 AC116366.1 JADE1 ERICH3 NR2C2AP FBXL18 EEIG2 KCNJ11 LARP4 TAF1 MAP2K4 RASA1 MECP2 TMEM259 GOLGB1 NFIX ZFHX3 NR2C2 B3GALT6
DOCK5 PPP1CA ZNF566 LETMD1 SELENON WDR11 MMP1 ACVR2B PCGF3 SCN3B JAG1 SLC39A13 ZNF641 CCND2 PRRG1 OVCA2 MMGT1 SETD7 AFP MBD6 RFC1 PPFIA1 CXCL8 MRFAP1L1 CPEB4
GNG13 TACC1 PHAF1 PKNOX1 NOTCH2 ARMCX3 HDGFL3 TMEM165 MARCKS RAB11FIP1 ESYT2 SUDS3 SLC7A1 TRERF1 DUSP16 SNTB2 PAFAH1B1 ZNF644 LPL LUZP1 ZFR C1orf198 DNAJC6 SLC16A1 WDR37
DICER1 GMFB MRPS6 SSTR1 UBE2N SERPINH1 CD276 NECTIN1 EPC1 BHLHE40 HYOU1 TDG LASP1 FNTA GNAS GOLGA7B UBE2H SSBP3 PKDCC LSAMP TEAD1 BZW1 LIFR CBL PRICKLE1
ATAD3B PBX1 STX16 FBXO33 WBP1L CCT3 ATP1A2 EEA1 FAM20B PPP2R5C SLC39A6 PLPP5 CAMK2N1 ZNF148 RND3 DHFR GLRB GPRASP3 COL18A1 EPDR1 ICMT PUS7L RC3H1 EEF1AKMT2 MAPKBP1
GET4 SUPT7L FBXL3 BMP2K ENPP5 TMEM41A ZNF652 PARD6B AGFG1 TMPO STX17 CCAR2 LAMA5 ABI2 IGF2BP3 COQ7 NUP58 GRPEL2 SOX5 RAB14 MAGI1 ASAH1 SEC16A NUDCD3 CUL4B
BMF TUBB3 GGCT PGAP1 RAB6B BMP7 ZER1 TAOK1 SLC1A3 ARMCX5-GPRASP2 ZNF275 TMEM184B NOP10 HP1BP3 FUT9 PRKAA1 FZD4 SLC25A22 TRIM23 TBC1D22A PPARGC1B SLC38A2 RNF187 GUCY1B1 HDAC7
PGAP3 FKBP9 DCLRE1B MOB1B MTG2 WASL PTTG1IP MBNL3 SEPTIN2 CREB3L2 ACTG1 TBK1 SNCB DNMT1 PRICKLE2 TOMM20 FBXO10 WDR47 UVRAG INSIG1 SLC35A4 ZNF264 TBC1D20 SCD POGZ
C10orf88 TRPC4AP KATNAL1 SLC16A9 TASOR UBE2L3 CYTH1 IBTK MEX3C PPP1CB SNCA LMNB2 TNFRSF21 HOXD13 MRPL3 DRAM1 MINPP1 ANLN ZBTB5 SLC35A2 PODXL GLYCTK BTRC MTSS2 KLHL12
UBE2G1 PIK3R2 FRK GM2A ZNF589 PLEKHG3 FAM131A C1orf21 HK2 TEX2 NAP1L4 SCYL1 FOXQ1 SGK1 MACIR SLC25A30 CCSAP ZFYVE21 GLS ZMIZ1 CSNK1A1 ZNF451 UBE4A IDI1 ERC1
MTREX ACSL4 IP6K2 RPS6KA5 UXS1 MACROH2A1 FAM222B NCEH1 EPHA4 SWAP70 PIP5K1A MPZL1 CMYA5 POFUT1 SLC5A3 PDPK1 MDM4 SH3BP2 YPEL5 TBR1 ZNF629 ZYG11B CAP2 RRP36 ARHGAP5
KIF3B AP4E1 PIGS CD109 GPR157 TRMT61A DNER VEGFA CDC42BPB MEF2A COPS7B RPL22 MOV10L1 TOR3A PHF20 CAPN7 EXTL3 TMTC2 RNF152 C22orf39 LRRC8C TYRO3 SEMA4C RGS4 MRPL32
AC009133.6 AC007192.1 TXNDC5 AC092143.1 KALRN GAB2 ARFGEF2 SUV39H1 AMER1 PRPF19 WDR26 IKZF2 C18orf21 WDR77 AP2M1 ZNF263 MEF2D OSBPL5 CLOCK HAPSTR1 FBXO11 CENPA NLGN2 CMC4 ATOSB
TMEM100 ARF1 FKBP5 AC009879.3 PNMA6A MLLT6 KMT5B PLEKHB2 GTF3C3 C8orf33 STRN SMC1A CBX1 RBM34 UNC45A EPHA3 SCRN1 NAA20 FBN2 TGIF1 TNRC6A ZNF627 FRYL UQCC3 PSD4
SRPRA KLHL15 CORO1A ZYG11A YWHAG ZNF12 HERPUD1 SMCR8 DIP2A SMURF2 PPP4R1 SLC25A37 PGM1 RNF213 RPRD1B SPTBN1 ZMYM2 NIPSNAP2 PPIP5K2 FNBP1 STYX PDLIM1 KRT80 MMS19 ZNF697
CDC50B NME1 NLK DNAJC7 DNAJC16 FOXJ3 RAPGEF1 TIPRL AC048338.1 DUSP18 FAM53C AC068896.1 DOCK9 ATRN HEPACAM KMT2D H1-0 CLCN5 ORMDL3 NSD2 ADAMTS4 ARMC8 NUP210 C2orf69 RNF44
ATP2B4 SIAH1 SARAF KPNA6 GOLM1 SMARCC1 SETD5 G6PC3 NFAT5 ANKRD49 MRFAP1 MRAS ETAA1 VOPP1 SEPTIN11 RYBP GRB10 MEX3D XYLT1 TNS4 MOSPD1 GAB1 RUBCN KIF1A PTPN1
BCL2L11 ETF1 TM4SF1 SUGP2 SRP72 G3BP1 DCP2 SIPA1L3 FBXO28 ACTR1A MYORG GRAMD1A ZNF226 GSPT1 CADM3 ATP1B1 SNRPA EFCAB14 EDA PTBP1 PRKAR1A PPM1F FOXA2 PPP2R5E SECISBP2L
TMED5 PCMTD2 PSMD12 SRSF1 PON2 PHF20L1 SOX21 FHIP2A SLC39A10 CFL2 FGFRL1 CBX2 CHMP1B SNX4 USP33 ELL2 TXLNA ANTXR2 ACSL3 TRIM25 LINGO1 NSD1 AGAP3 USP48 COL12A1
TECPR2 ZDHHC7 HEG1 WDR4 ITSN2 ALDH4A1 ZNF25 POMT2 VXN CASP2 TJP2 PI4KA ZRANB2 CDC42 STRAP REV1 ATG5 DOK6 SLC41A3 SMAP2 RAD54L2 CDK16 DIABLO STX2 KRR1
H6PD SSR3 SLC16A14 POLM TASP1 SSR1 AGPS EP400 NRXN3 JAZF1 ATP11A CSF1 CTDSPL NOAZFP MXD4
